Gene set: PMC6061042 F3
Species: Homo sapiens
Database: Enrichr library PFOCR Pathways 2023
Study: PMC6061042
Set type: genes read from a pathway figure of a published paper
Resource: https://pfocr.wikipathways.org/

Genes (9):
LPL APOC3 PPARD CPT1B SET FABP1 FABP4 ME1 FADS2
